PARKINSON DISEASE, LATE-ONSET
Homo sapiens, DisGeNET, curated associations

UMLS: C3160718
Class: Disease or Syndrome

Associated genes (12):
- GBA1 (glucosylceramidase beta 1): score 0.69; CTD, GENOMICS_ENGLAND; 3 papers
- MAPT (microtubule associated protein tau): score 0.66; CTD, GENOMICS_ENGLAND; 0 papers
- ATXN2 (ataxin 2): score 0.51; CTD, GENOMICS_ENGLAND; 0 papers
- TBP (TATA-box binding protein): score 0.50; CTD, GENOMICS_ENGLAND; 0 papers
- GLUD2 (glutamate dehydrogenase 2): score 0.40; CTD; 0 papers
- PRKN (parkin RBR E3 ubiquitin protein ligase): score 0.40; UNIPROT; 4 papers
- DNAJC13 (DnaJ heat shock protein family (Hsp40) member C13): score 0.40; UNIPROT; 2 papers
- NR4A2 (nuclear receptor subfamily 4 group A member 2): score 0.32; CTD; 0 papers
- TMEM230 (transmembrane protein 230): score 0.31; UNIPROT; 1 papers
- ADH1C (alcohol dehydrogenase 1C (class I), gamma polypeptide): score 0.30; CTD; 0 papers
- ATXN8OS (ATXN8 opposite strand lncRNA): score 0.30; CTD; 0 papers
- SNCAIP (synuclein alpha interacting protein): score 0.30; CTD; 0 papers
